Organism: Gallus gallus
Source: miRDB v6.0
Method: targets predicted by MirTarget, scored from 50 to 100; a score above 80 is most likely real

Predicted targets, score 80 to 90 (25):
CHMP4C, IPO7, BMP3, PHETA2, FAM168B, RBSN, MYL1, GPAT4, PAX2, DFNB59, KLHL15, TRABD2A, JAK2, LOC770248, WBP1L, FXYD6, SLC35D2, TERT, RNF219, INTS1, DUSP8, CAMK1D, PLEKHD1, SH2B3, EP300

Predicted targets, score 90 to 100 (10):
ARHGDIA, RNFT1, PER2, PTPRM, NFASC, USP1, WDFY1, MITF, RELCH, PCDH7

Transcript models since retired from RefSeq, score 80 or more (26):
XM_015283944, XM_015298909, XM_015280061, XM_015280060, XM_015287398, XM_015298059, XM_015298061, XM_015298912, XM_015298910, XM_001234237, XM_015291024, XM_015289142, XM_421181, XM_015288740, XM_004944731, XM_015298911, XM_015283943, XM_015298905, XM_421732, XM_015287588, XM_015298907, XM_004936503, XM_015283940, XM_015292971, XM_015298904,
XM_015298908

microRNA: gga-miR-3532-3p
